Organism: Homo sapiens
Source: Harmonizome dataset GeneRIF Biological Term Annotations
Set type: biological term
Association: gene-biological term associations from literature-supported statements describing functions of genes
Measurement: association by literature curation

Genes (10):
TNF, IDO1, IL10, IFNG, NOS2, PAQR7, CASP3, CDH5, CCL5, BAX

Set: spotted
